Organism: Homo sapiens
Source: DGIdb

Targets (6):
- MMP1 (matrix metallopeptidase 1): inhibitor; ChEMBL
- MMP13 (matrix metallopeptidase 13): inhibitor; ChEMBL
- MMP14 (matrix metallopeptidase 14): inhibitor; ChEMBL
- MMP2 (matrix metallopeptidase 2): inhibitor; ChEMBL, NCI
- MMP8 (matrix metallopeptidase 8): inhibitor; ChEMBL
- MMP9 (matrix metallopeptidase 9): inhibitor; ChEMBL

Compound: REBIMASTAT
